NONMMUG000376
Mus musculus, miEAA, NPInter precursor

microRNAs (5):
- mmu-mir-148a
- mmu-mir-148b
- mmu-mir-152
- mmu-mir-223
- mmu-mir-34a
